# axon midline choice point recognition (GO:0016199)

Organism: Homo sapiens
Source: miEAA, GO Annotations indirect mature

microRNAs (132):
- hsa-miR-146a-5p
- hsa-miR-4698
- hsa-miR-145-5p
- hsa-miR-583
- hsa-miR-219a-5p
- hsa-miR-548az-3p
- hsa-miR-3135b
- hsa-miR-424-3p
- hsa-miR-532-3p
- hsa-miR-548at-3p
- hsa-miR-17-5p
- hsa-miR-8062
- hsa-miR-3120-3p
- hsa-miR-224-3p
- hsa-miR-6780a-3p
- hsa-miR-490-5p
- hsa-miR-497-5p
- hsa-miR-1238-3p
- hsa-miR-548ay-3p
- hsa-miR-5590-3p
- hsa-miR-4731-3p
- hsa-miR-579-3p
- hsa-miR-4327
- hsa-miR-561-3p
- hsa-miR-122b-5p
- hsa-let-7d-5p
- hsa-miR-8084
- hsa-miR-3132
- hsa-miR-4311
- hsa-miR-302b-5p
- hsa-miR-3688-3p
- hsa-miR-4801
- hsa-let-7a-2-3p
- hsa-miR-15b-5p
- hsa-miR-5011-5p
- hsa-miR-195-5p
- hsa-miR-6835-3p
- hsa-miR-670-3p
- hsa-miR-124-3p
- hsa-miR-524-5p
- hsa-miR-1245a
- hsa-miR-144-3p
- hsa-miR-328-3p
- hsa-miR-3672
- hsa-miR-101-3p
- hsa-miR-20a-5p
- hsa-miR-3908
- hsa-miR-1260b
- hsa-miR-1229-5p
- hsa-miR-4709-3p
- hsa-let-7a-5p
- hsa-miR-548e-3p
- hsa-miR-197-5p
- hsa-miR-636
- hsa-miR-142-5p
- hsa-miR-1287-5p
- hsa-miR-106a-5p
- hsa-miR-548t-3p
- hsa-miR-876-3p
- hsa-miR-130a-3p
- hsa-miR-3924
- hsa-miR-3606-5p
- hsa-miR-548as-3p
- hsa-miR-330-3p
- hsa-miR-5696
- hsa-miR-106b-5p
- hsa-miR-3140-3p
- hsa-miR-3620-3p
- hsa-miR-6864-3p
- hsa-miR-664b-3p
- hsa-miR-3662
- hsa-miR-424-5p
- hsa-miR-944
- hsa-miR-222-3p
- hsa-miR-25-3p
- hsa-miR-548aa
- hsa-miR-5584-5p
- hsa-miR-4786-5p
- hsa-miR-298
- hsa-miR-4495
- hsa-miR-302d-5p
- hsa-miR-514a-3p
- hsa-miR-548ap-3p
- hsa-miR-299-5p
- hsa-let-7g-3p
- hsa-miR-6502-3p
- hsa-miR-6073
- hsa-miR-6885-3p
- hsa-miR-6838-5p
- hsa-miR-3646
- hsa-miR-500a-5p
- hsa-miR-508-3p
- hsa-miR-520d-5p
- hsa-miR-548at-5p
- hsa-miR-6844
- hsa-miR-5093
- hsa-miR-218-5p
- hsa-miR-548a-3p
- hsa-miR-15a-5p
- hsa-miR-522-3p
- hsa-miR-8079
- hsa-miR-5582-3p
- hsa-miR-190a-3p
- hsa-miR-6504-3p
- hsa-miR-342-5p
- hsa-miR-7111-3p
- hsa-miR-1276
- hsa-miR-377-3p
- hsa-miR-514b-3p
- hsa-miR-217-5p
- hsa-miR-548ad-3p
- hsa-miR-297
- hsa-miR-484
- hsa-miR-218-2-3p
- hsa-miR-520c-3p
- hsa-miR-455-3p
- hsa-miR-1185-2-3p
- hsa-miR-4445-5p
- hsa-miR-567
- hsa-miR-921
- hsa-miR-29a-3p
- hsa-miR-196a-5p
- hsa-miR-6766-3p
- hsa-miR-545-5p
- hsa-miR-551b-5p
- hsa-miR-4782-3p
- hsa-miR-548ar-3p
- hsa-miR-4484
- hsa-miR-16-5p
- hsa-miR-548f-3p
- hsa-miR-6881-3p
- hsa-miR-423-3p
